CRX 20693478 ChIP-Seq RETINA Mouse
Mus musculus, Enrichr library ChEA 2022

Study: PMID:20693478
Set type: target genes near binding peaks of a transcription factor in ChIP experiments
Resource: https://maayanlab.cloud/chea3/

Genes (1492):
Aamp, Abca12, Abcb6, Abcc3, Abi2, Abl2, Acaca, Acadl, Acbd3, Acbd6, Acmsd, Acss3, Actg1, Actr1b, Actr2, Actr3, Actr6, Adam19, Adam23, Adamts14, Adamts2, Adamts4, Adamtsl5, Adarb1, Adat2,
Adcy1, Adcy10, Adhfe1, Adipor1, Ado, Adora1, Adora2a, Aff3, Agap1, Agfg1, Agpat3, Agxt, Ahctf1, Ahi1, Aifm2, Aim2, Akap1, Akap10, Akap12, Akap7, Akt3, Aldh1l2, Aldh3a2, Aldh8a1, Aldh9a1,
Alkbh5, Allc, Alox12, Alpi, Als2, Amdhd1, Amph, Amz2, Anapc16, Angel2, Angptl1, Ank3, Ankar, Ankfn1, Ankfy1, Ankmy1, Ankrd23, Ankrd24, Ankrd39, Ankrd44, Ankrd45, Ankrd48, Ankrd52, Anks1b, Ankzf1,
Ano4, Ano7, Anxa6, Aox1, Ap1b1, Ap1s3, Ap4s1, Apaf1, Apcs, Apobec4, Appl2, Aqp2, Arfgef1, Arg1, Arhgap18, Arhgef4, Arid5a, Arid5b, Arl4c, Arl4d, Arl8a, Armc2, Armc9, Arpc2, Arpc5,
Asb1, Asb18, Ascc1, Ascc3, Ascl1, Asf1a, Asnsd1, Aspa, Aspm, Aspscr1, Astn1, Atf3, Atf6, Atg16l1, Atg4b, Atg5, Atg9a, Atic, Atoh7, Atp1a2, Atp1a4, Atp1b1, Atp2b4, Atp6v0a1, Atp6v1g3,
Atp6v1h, Atp8b3, Atxn1, Avpr1a, Avpr1b, Axin2, B3galt2, B3gat2, B3gnt2, B3gnt7, B4galt3, B9d1, Bag2, Bard1, Batf3, Baz2a, Bbs10, Bcl11a, Bcl2, Bclaf1, Bcr, Bcs1l, Bend3, Bend6, Best3,
Bicc1, Bivm, Blzf1, Bmpr2, Bod1, Bok, Boll, Bpnt1, Btg1, Btg2, Bzw1, C1ql2, C1qtnf2, C2cd4c, Cab39, Cacna1e, Cacna1s, Cacng1, Cacng5, Cacybp, Cadm3, Camk1g, Camk2b, Cand1, Capn10,
Capn2, Capn8, Carf, Casp14, Casp8, Casq1, Cbll1, Ccar1, Ccdc121, Ccdc138, Ccdc150, Ccdc28a, Ccdc38, Ccdc42, Ccdc59, Ccdc6, Ccdc85a, Ccdc93, Ccl20, Ccm2, Ccnt2, Ccnyl1, Cct2, Cd164, Cd244a,
Cd247, Cd28, Cd34, Cd46, Cd48, Cd55, Cd84, Cdc40, Cdc42bpa, Cdc42se2, Cdc73, Cdh19, Cdh20, Cdh23, Cdh7, Cdk1, Cdk15, Cdk18, Cdk19, Cdk5r2, Cdkl3, Cdrt4, Cenpf, Cenpl, Cep170,
Cep290, Cep350, Cfc1, Cfh, Cfhr1, Cfl2, Cflar, Chi3l1, Chit1, Chml, Chpf, Chpt1, Chrnd, Chrng, Chst10, Chst11, Chst3, Cisd1, Cited2, Ckap4, Clasp1, Clk1, Clvs2, Cnga3, Cnih3,
Cnih4, Cnksr3, Cnnm3, Cnnm4, Cnot2, Cnot8, Cnrip1, Cnst, Cntn2, Cobl, Col10a1, Col13a1, Col19a1, Col23a1, Col3a1, Col4a3, Col4a4, Col5a2, Col6a1, Col6a2, Col9a1, Cops5, Cops7b, Cops8, Coq10b,
Cox5b, Cpa6, Cpeb4, Cpm, Cps1, Cradd, Crb1, Creb1, Creg1, Creg2, Crispld1, Cry1, Cryba2, Cryga, Crygb, Crygc, Crygd, Cspp1, Csrp1, Csrp2, Cstb, Ctdsp1, Ctla4, Ctnna3, Ctse,
Cuedc1, Cul3, Cxcr1, Cxcr2, Cxcr4, Cyb561, Cyfip2, Cyp20a1, Cyp27a1, Cyth1, D2hgdh, Dars2, Dbi, Dcaf6, Dcaf8, Dcbld1, Dcn, Ddc, Ddit4, Ddo, Ddr2, Ddx18, Ddx21, Ddx59, Dedd,
Cr2, Degs1, Dennd1b, Des, Dgka, Dgkd, Dhx9, Dip2a, Dis3l2, Crp, Dnajb12, Dnajb2, Dnajc12, Dner, Dnm3, Dnpep, Doc2b, Dock10, Dpp10, Dpt, Dram1, Drc8, Dse, Dsel, Dst,
Dstyk, Dtl, Dtymk, Dusp10, Dusp12, Dusp18, Dusp23, Dusp6, Dyrk2, Dyrk3, Dytn, E2f7, Ecel1, Echdc1, Edar, Edem3, Eea1, Eef1b2, Efhc1, Efhd1, Efna2, Egfr, Egr2, Eif2d, Eif4e2,
Eif4enif1, Eif5b, Elf3, Elk4, Emid1, Eml6, En1, Enah, Enpp3, Hlf, Epha4, Ephx1, Epm2a, Erbb4, Ercc5, Erh, Espnl, Esr1, Esrrg, Etnk2, Exo1, Eya1, Eya4, F11r, F13b,
F5, Fabp6, Fabp7, Fam114a2, Fam117b, Fam124b, Fam135a, Fam13c, Fam162b, Fam163a, Fam168b, Fam174a, Fam178b, Fam184a, Fam20b, Fam72a, Fam78b, Fancl, Farp2, Farsb, Fastkd2, Fat2, Fbxo28, Fbxo30, Fbxo36,
Fbxo48, Fbxo5, Fbxo7, Fcamr, Fcer1a, Fcer1g, Fcgr2b, Fcrl6, Fcrla, Fcrlb, Fev, Fgd6, Fgf18, Fhl2, Fig4, Fignl1, Fkbp3, Fmn2, Fmo1, Fmo2, Fmo3, Fmo4, Fmod, Fn1, Fnip1,
Foxi1, Foxo3, Frk, Frs2, Ftcd, Fuca2, Fut8, Fyn, Fzd2, Fzd5, Fzd7, Gabrp, Gadd45b, Gal3st1, Gal3st2, Galnt4, Gbx2, Gcc2, Gdap1, Rgs16, Gdf11, Gdi2, Gdpd1, Gfpt2, Ggt5,
Gigyf2, Gin1, Gja1, Gje1, Glb1l, Gli2, Glipr1l1, Glipr1l2, Glrx2, Gls, Glt8d2, Glul, Gmppa, Gnaz, Gng7, Gnptab, Gns, Golt1a, Gopc, Gorab, Gosr2, Gpa33, Gpatch2, Gpbar1, Gpc1,
Gpr161, Gpr25, Gpr35, Gpr37l1, Gpr39, Gpr45, Gpr52, Gpr55, Gpr6, Gprc6a, Grap, Grb10, Grb2, Grem2, Gria1, Grik2, Grm1, Gsta3, Gstt2, Gtf3c3, Gtpbp4, Gulp1, Gzmm, Hace1, Hacl2,
Hbs1l, Hdac2, Hdac4, Hddc2, Hdlbp, Heatr6, Hebp2, Heca, Hecw2, Helb, Helz, Herc4, Hes6, Hey2, Hhat, Hibch, Hic1, Hint3, Hivep2, Hjurp, Hk1, Hlx, Hmcn1, Hnrnpu, Cpd,
Hoxb13, Hs3st3b1, Hs3st5, Hs6st1, Hsd11b1, Hsd17b6, Hsd17b7, Hsf2, Hsfy2, Hspd1, Hspe1, Htr2b, Iah1, Ica1l, Icos, Idh1, Ier5, Ifi209, Ifngr1, Ift54, Igfbp1, Igfbp2, Igfbp3, Igfbp5, Igsf9,
Ihh, Ikbke, Ikzf1, Ikzf2, Il10, Il17a, Il17f, Il18r1, Il18rap, Il19, Il1r1, Il1r2, Il1rl1, Il1rl2, Il20, Il20ra, Il22, Il22ra2, Il24, Ildr2, Ilkap, Imp4, Ing5, Inha, Inhbb,
Ino80d, Inpp1, Inpp4a, Inpp5d, Insig2, Ipcef1, Ipo9, Irf6, Irs1, Itga2b, Itgb1bp1, Itm2c, Itpkb, Ivns1abp, Iyd, Jag2, Jmjd1c, Jph1, Katna1, Kcnb2, Kcnc2, Kcne4, Kcnf1, Kcnh1, Elk3,
Kcnj10, Kcnj13, Kcnj9, Kcnk2, Kcnmb1, Kcnmb4, Kcnq5, Kcns3, Kcnt2, Kctd18, Kctd3, Kdm5b, Kdsr, Khdrbs2, Kif14, Kif1a, Kif21b, Kif26b, Kif3c, Kif5a, Kifap3, Klf7, Klhdc8a, Klhdc9, Klhl12,
Klhl20, Klhl30, Kmo, Kremen1, Krtap10-4, Krtap12-1, Ksr1, L3mbtl3, Lactb2, Lad1, Lama2, Lama4, Lamb3, Lamc1, Lamc2, Lancl1, Lats1, Lax1, Lbr, Lct, Leap2, Lefty1, Lemd1, Lemd3, Lgals9,
Lgr5, Lgr6, Lgsn, Lhfpl2, Lhx4, Lhx9, Lif, Lig3, Lilrb4a, Limk2, Lims1, Lin9, Lipt1, Lman2l, Lmbrd1, Lmod1, Lmx1a, Lonrf2, Lpgat1, Lrig3, Lrp1, Lrp11, Lrrc10, Lrrc20, Lrrc52,
Lrrfip1, Lrriq1, Lrrn2, Lrrtm3, Lss, Lta4h, Ltc4s, Ltv1, Lum, Ly9, Ly96, Lyg1, Lyg2, Lypd1, Lypla1, Lyplal1, Mael, Map3k5, Map4k4, Mapk9, Mapkapk2, Marcks, Marco, Mark1, Mars2,
Mat2b, Mbtd1, Mcm3, Mcm6, Mcm9, Mdh1, Mdh1b, Mdm4, Med23, Med9, Meis1, Meox1, Metap2, Metrnl, Mettl13, Mff, Mfsd6, Mgat4a, Mgat5, Mgst3, Mif, Mitd1, Mixl1, Mlph, Mmp19,
Mogat1, Mon2, Moxd1, Mpp4, Mprip, Mpz, Mpzl1, Mr1, Mrc2, Mreg, Mrm1, Mrpl15, Mrpl30, Mrpl44, Mrps14, Mrps23, Mrps24, Mrps9, Msc, Msrb3, Mstn, Psap, Mthfd1l, Mtrf1l, Myb,
Mybl1, Mybpc1, Mybph, Myct1, Myf5, Myh10, Myl1, Myl4, Mylk4, Myo1b, Myoc, Myocd, Myog, Mypn, Nab1, Nap1l1, Nav1, Nbeal1, Ncf2, Nck2, Nckap5, Ncoa2, Ncoa7, Ncstn, Drg1,
Ndufa10, Ndufa12, Ndufb3, Ndufs1, Nedd1, Nefh, Nek2, Nek7, Nenf, Net1, Neu2, Neu4, Neurl3, Neurog3, Nf1, Nfasc, Nfic, Nfyb, Ngef, Ngfr, Nhej1, Nhlh1, Nhsl1, Nif3l1, Nit1,
Nkain2, Nlk, Nmbr, Nme7, Nmnat2, Nms, Nmur1, Nodal, Nog, Nop58, Nos1ap, Npas2, Npbwr1, Npepps, Npffr1, Nphs2, Npl, Nppc, Nr1h4, Nr2c1, Nr2e1, Nr5a2, Nrbf2, Nrp2, Nsl1,
Nt5dc1, Nt5dc3, Nt5m, Nuak1, Nuak2, Nucks1, Nudt4, Nuf2, Nufip2, Nup107, Nup37, Nvl, Nxph3, Nxph4, Obscn, Obsl1, Ogdh, Ogfrl1, Olfml2b, Olig3, Onecut3, Opn3, Oprk1, Oprm1, Optc,
Ormdl1, Os9, Osbp2, Osbpl8, Osgepl1, Ostm1, Otos, P2rx1, P4ha1, P4ha2, Pafah1b1, Pah, Pam, Papolg, Pappa2, Paqr8, Pard3b, Parp1, Pask, Pawr, Pax3, Pbld1, Pbx1, Pcbd1, Pcbp3,
Pcmtd1, Pcp4l1, Pdc, Pdcd1, Pdcl3, Pde6d, Pde7b, Pdss2, Pdxk, Pecam1, Pecr, Peli1, Pelp1, Pemt, Per2, Perp, Pex19, Pex3, Pex7, Pfdn2, Pfkfb2, Pfkl, Pgap1, Phactr2, Phf3,
Phlda3, Phlpp1, Phyhipl, Pi15, Pid1, Pigc, Pigm, Pign, Pigr, Pik3c2b, Pik3ip1, Pik3r6, Pikfyve, Pip4k2c, Pipox, Pitpnm3, Pkhd1, Pkib, Pkp1, Pla2g12b, Pla2g4a, Plagl1, Plcd4, Plcl1, Pld5,
Pld6, Plek, Plekha6, Plekhb2, Plekhg1, Plekhm3, Pln, Plxna2, Pm20d1, Pmch, Pms1, Pnkd, Poc1b, Pofut2, Pogk, Polr3b, Popdc1, Popdc3, Pou2f1, Pou3f3, Ppa1, Ppfia2, Ppfia4, Ppil3, Ppil4,
Ppip5k2, Ppm1d, Ppm1e, Ppm1h, Ppp1r12a, Ppp1r12b, Ppp1r14c, Ppp1r15b, Ppp1r7, Ppp2r5a, Prdm1, Prdm14, Prdm4, Prdx6, Prelp, Prep, Prex2, Prf1, Prg4, Prim2, Prkag3, Prkd1, Prlh, Prmt2, Prox1,
Prps1l1, Prrx1, Prss38, Psen2, Psmd1, Psmd12, Ptbp1, Ptgs2, Pth2r, Ptma, Ptp4a1, Ptpn14, Ptpn18, Ptpn4, Ptprc, Ptprk, Ptprn, Ptprr, Purb, Pwp1, Pwp2, Pxdn, Pmp22, Tns1, Pycr2,
Qrsl1, Qsox1, R3hdm1, R3hdm2, Rab11fip4, Rab17, Rab21, Rab23, Rab32, Rab3gap1, Rab3gap2, Rabgap1l, Rabif, Rad50, Ralb, Ralgps2, Ramp1, Ranbp2, Rap1b, Rap1gap2, Rapgef6, Raph1, Rasal2, Rasgef1c, Rassf3,
Rassf5, Rassf9, Rb1cc1, Rbbp5, Rbm44, Rc3h1, Rcor3, Rcsd1, Rd3, Rdh10, Rdh16, Reep3, Rel, Reps1, Resp18, Rev1, Rev3l, Rftn2, Rfx6, Rfx8, Rgl1, Rgs1, Rgs13, Rgs17, Rgs18,
Rgs2, Rgs20, Rgs4, Rgs5, Rgs7, Rgs8, Rhbdd1, Rhbdd3, Rhbdl3, Rhobtb1, Rhot1, Ric8b, Rims1, Rnasel, Rnf130, Rnf145, Rnf146, Rnf149, Rnf152, Rnf185, Rnf2, Rnf217, Sag, Rnft1, Rnpep,
Rnpepl1, Ros1, Rp1, Rpe, Rpf2, Rpl31, Rpl37a, Rpl7, Rps12, Rps15, Rps6kc1, Rptor, Rrp1, Rrp15, Rrs1, Rsph4a, Rspo3, Rtn4, Rtn4ip1, Rufy1, Rufy2, Rufy4, Rxrg, S100b, Samd3,
Samd5, Sar1a, Sarnp, Sash1, Satb2, Saxo6, Sccpdh, Scg2, Scly, Scml4, Sctr, Scyl3, Sdccag8, Sdhc, Sec16b, Sec61g, Sec63, Sele, Sell, Selp, Sema4c, Serinc1, Serpinb10, Serpinb11, Serpinb12,
Serpinb13, Serpinb2, Serpinb5, Spic, Serpinb7, Serpinb8, Serpinc1, Serpine2, Sertad2, Sertad4, Sesn1, Aig1, Sf3b1, Sf3b5, Sfi1, Sft2d2, Sgk1, Sgk3, Sgpl1, Sgpp2, Sgsm2, Sh3bp4, Sh3pxd2b, Sh3rf3, Shisa4,
Shmt1, Shprh, Sim1, Sirt1, Six1, Slamf1, Slamf6, Slamf7, Slamf8, Slamf9, Slc11a1, Slc16a10, Slc16a14, Slc16a7, Slc16a9, Slc19a1, Slc19a2, Slc19a3, Slc1a4, Slc22a4, Slc23a3, Slc25a16, Slc26a3, Slc26a9, Slc29a3,
Slc2a12, Slc30a1, Slc30a10, Slc35b1, Slc35d3, Slc35f1, Slc35f5, Slc38a12, Slc39a10, Slc39a11, Slc40a1, Slc41a1, Slc41a2, Slc45a3, Slc47a1, Slc4a3, Slc67a2, Slc6a15, Slc9a2, Slc9a4, Slco4c1, Slco5a1, Slit3, Smap1, Smarcal1,
Smarcc2, Smg7, Smpdl3a, Smtn, Smtnl2, Smyd2, Smyd3, Sned1, Snrpd3, Snrpe, Snrpf, Sntg1, Snx11, Snx3, Soat1, Sobp, Sox13, Sox17, Sp100, Sp110, Sp140, Spaca3, Spag16, Sparc, Spata17,
Spata3, Spats2l, Speg, Sphkap, Spns2, Spock2, Spp2, Spred2, Srcin1, Srebf1, Srgap2, Srgn, Srp9, St18, St8sia4, Stab2, Stat1, Stat4, Stau2, Stc2, Steap3, Stk10, Stk11ip, Stk16, Stk17b,
Stk25, Stk36, Stox1, Stradb, Stx11, Stx6, Stx7, Stxbp5, Sulf1, Sumo1, Sumo3, Sun3, Supv3l1, Susd2, Susd4, Sycp3, Syn3, Syne1, Syne2, Syt14, Syt2, Tab2, Tacr2, Tada1, Taf15,
Tagln2, Tatdn3, Tbc1d30, Tbc1d8, Tbk1, Tbpl1, Tbrg4, Tbx19, Tcea1, Tcf21, Tcf3, Tcp11l2, Tdrd5, Teddm1a, Terf1, Tet1, Tex2, Tfam, Tgfb2, Tgfbrap1, Thap4, Themis, Thsd7b, Timd4, Timm17a,
Timp3, Tiprl, Tlr5, Tm4sf20, Tmbim1, Tmcc2, Tmcc3, Tmco1, Tmeff2, Tmem11, Tmem131, Tmem14a, Tmem163, Tmem169, Tmem177, Tmem182, Tmem183a, Tmem185b, Tmem19, Tmem198, Tmem200a, Tmem26, Tmem37, Tmem63a, Tmem70,
Tmem81, Tmem9, Tmigd1, Tmpo, Tmprss9, Tmtc2, Tmtc3, Tnfaip3, Tnfrsf11a, Tnfsf18, Tnfsf4, Tnfsfm13, Tnip1, Tnn, Tnni1, Tnnt2, Tnp1, Tnr, Tns3, Tns4, Tor1aip1, Tor1aip2, Tor3a, Tpd52l1, Tph2,
Tpo, Tpp2, Tpr, Traf3ip2, Traf3ip3, Traf5, Trak2, Tram1, Tram2, Trappc10, Trdn, Trhde, Trim7, Trip12, Trmt11, Trpa1, Trpm2, Trpm8, Tsen15, Tsga10, Tsn, Tspan15, Tspan8, Tspyl1, Tspyl4,
Ttll4, Tuba4a, Tug1, Twist2, Txlnb, Txndc9, Txnrd1, Uap1, Ube2f, Ube2g2, Ube2t, Ube2w, Ubxn4, Uchl5, Uck2, Ufc1, Uggt1, Ugp2, Ugt1a1, Ugt1a10, Ugt1a5, Ugt1a9, Uhmk1, Ulk2, Unc50,
Unc5b, Unc80, Upb1, Uqcr10, Uqcrfs1, Usf1, Ush2a, Usp15, Usp37, Usp40, Usp44, Ust, Utp20, Utrn, Uxs1, Vamp4, Vangl2, Vash2, Vcpip1, Vezf1, Vgll2, Vil1, Vma22, Vps26a, Vps4b,
Vps54, Vsig8, Vta1, Vwc2l, Wasf1, Wdfy1, Wdr12, Wdr26, Wdr64, Wdr75, Wif1, Wnt10a, Wnt6, Wnt9a, Wsb1, Xbp1, Xcl1, Xkr4, Xkr9, Xpo1, Xpr1, Xrcc5, Xtbd1, Yeats4, Ykt6,
Ypel2, Ywhae, Zap70, Zbed6, Zbtb2, Zbtb24, Zbtb37, Zbtb41, Zc3h11a, Zc3h12d, Zcchc2, Zdbf2, Zdhhc17, Zfand2b, Zfyve26, Zranb3, Zwint
